# cardiac chamber ballooning

Organism: Xenopus laevis
Source: Gene Ontology annotations
Aspect: biological process
Evidence codes: IMP mutant phenotype

The morphogenic growth in which the chambers of the heart expand in size, contributing to their shaping.

Genes annotated directly (1):
- adprhl1.S (ADP-ribosylhydrolase like 1 S homeolog): acts upstream of or within, IMP PMID:27217161

Identifier: GO:0003242
Parent terms: is a growth involved in heart morphogenesis; part of cardiac chamber morphogenesis
